Term: ICD10:E3
Species: Homo sapiens
Database: DISEASES (Jensen lab), knowledge channel; confidence from 1 to 5

Genes annotated directly: confidence 2, AmyCo (6):
- ACTB (actin beta)
- ACTG1 (actin gamma 1)
- KRT1 (keratin 1)
- KRT14 (keratin 14)
- KRT5 (keratin 5)
- LGALS7 (galectin 7)

Genes annotated directly: confidence 5, MedlinePlus | confidence 4, UniProtKB-KW (34):
DUSP6, FGF17, TPO, IYD, SOX10, SEMA3A, SLC5A5, THRA, FMR1, DUOX2, IL17RD, NSMF, NKX2-5, NR5A1, TRHR, PAX8, CHD7, FGFR1, ANOS1, HS6ST1, TSHB, IGSF1, FGF8, TG, SPRY4,
HSD17B3, TSHR, FEZF1, WDR11, PROK2, FLRT3, PROKR2, AR, DUOXA2

Genes annotated directly: confidence 5, MedlinePlus (111):
CYP11B2, KISS1, CCDC141, FOXA2, RAD51C, STK11, TOX3, AIRE, BRIP1, TBC1D32, BRCA1, SUMO4, CTNNB1, DMRT1, FTHL17, KISS1R, POU1F1, RAD51D, FSHB, BARD1, TGIF1, FSHR, GNAS, DHH, LHX3,
OAS1, BTK, TP53, LHCGR, GATA4, AXL, MKRN3, OPCML, ARMC5, MEN1, SOX3, FH, SCGB3A2, KRR1, MRE11, NBN, CD40, AOPEP, CCR5, LHX4, GH1, ROBO1, FTO, BRCA2, HMGA2,
THADA, SOX2, ERBB4, RAX, TCF7L1, MRAP, SOX9, FOXP3, ARNT2, MAP3K1, SERPINA6, SHOX, OTX2, SEMA7A, ZSWIM6, CDH1, GHRHR, NR0B1, BMP4, NNT, DENND1A, RAD50, GLI3, PAX6, TXNRD2,
IL6, HLA-DQA1, PALB2, PNPLA6, APC, MC2R, CDC73, ZFPM2, GLI2, RNPC3, MCM4, HESX1, RAB5B, ITPR3, SUOX, PRKN, DHX37, CBX2, CHEK2, PROP1, CTLA4, WT1, PDE11A, SRY, SLC26A4,
IL2RA, WNT4, HLA-DRB1, AKT1, PIK3CA, HNF1A, INSR, YAP1, HLA-DQB1, PTPN22, INS

Genes annotated directly: confidence 4, UniProtKB-KW (41):
- AARS2 (alanyl-tRNA synthetase 2, mitochondrial)
- AMH (anti-Mullerian hormone)
- AMHR2 (anti-Mullerian hormone receptor type 2)
- BMP15 (bone morphogenetic protein 15)
- BNC1 (basonuclin zinc finger protein 1)
- C14orf39 (chromosome 14 open reading frame 39)
- CYP19A1 (cytochrome P450 family 19 subfamily A member 1)
- DIAPH2 (diaphanous related formin 2)
- ERCC6 (ERCC excision repair 6, chromatin remodeling factor)
- FANCM (FA complementation group M)
- FIGLA (folliculogenesis specific bHLH transcription factor)
- FOXE1 (forkhead box E1)
- FOXL2 (forkhead box L2)
- GDF9 (growth differentiation factor 9)
- GLIS3 (GLIS family zinc finger 3)
- GNRH1 (gonadotropin releasing hormone 1)
- HFM1 (helicase for meiosis 1)
- HSF2BP (heat shock transcription factor 2 binding protein)
- IRS4 (insulin receptor substrate 4)
- KASH5 (KASH domain containing 5)
- KMT2D (lysine methyltransferase 2D)
- MCM8 (minichromosome maintenance 8 homologous recombination repair factor)
- MEIOB (meiosis specific with OB-fold)
- MGA (MAX dimerization protein MGA)
- MSH4 (mutS homolog 4)
- MSH5 (mutS homolog 5)
- NDNF (neuron derived neurotrophic factor)
- NKX2-1 (NK2 homeobox 1)
- NOBOX (NOBOX oogenesis homeobox)
- NR3C1 (nuclear receptor subfamily 3 group C member 1)
- POF1B (POF1B actin binding protein)
- SMCHD1 (structural maintenance of chromosomes flexible hinge domain containing 1)
- SPATA22 (spermatogenesis associated 22)
- SRD5A2 (steroid 5 alpha-reductase 2)
- STAG3 (STAG3 cohesin complex component)
- SYCE1 (synaptonemal complex central element protein 1)
- SYCP2L (synaptonemal complex protein 2 like)
- TBL1X (transducin beta like 1 X-linked)
- TCF12 (transcription factor 12)
- TP63 (tumor protein p63)
- XRCC2 (X-ray repair cross complementing 2)

Genes annotated directly: confidence 4, AmyCo (7):
- CHGB (chromogranin B)
- CALCA (calcitonin related polypeptide alpha)
- CALCB (calcitonin related polypeptide beta)
- APOA4 (apolipoprotein A4)
- APOE (apolipoprotein E)
- APCS (amyloid P component, serum)
- PRL (prolactin)
